Gene list: COLO-680N
Species: Homo sapiens
Database: Harmonizome dataset Sanger Dependency Map Cancer Cell Line Proteomics
Description: cell line derived from Esophageal Squamous Cell Carcinoma Tumour (Cell Model Passports, SIDM00956)
Link: https://cellmodelpassports.sanger.ac.uk/passports/SIDM00956
Set type: cell line
Association: gene-cell line associations by differential expression of genes across cell lines
Measurement: protein expression by mass spectrometry

Higher abundance (96):
MRPL57, TRMT6, FRRS1, C1QBP, POMT2, CANT1, THOC2, GALNS, CUTC, FAM114A2, DDX18, TMED3, ITCH, DYNC2H1, VN1R110P, RDH14, SH3PXD2B, TFAP4, BOLA1, DPYSL5, TFRC, MAN2A1, GOLGA5, RBM4, L1TD1,
STOML2, PRR11, POFUT1, KDM2A, NEFH, ZNF148, HM13, DIP2B, RDH11, MYL4, PPWD1, HGFAC, UGGT1, RAB6A, CCDC33, L1RE1, OSBPL8, PPIG, TMEM123, GFM2, IBA57, MED29, KPNA4, GFM1, SDC4,
POLG, KRT75, VAPA, CENPQ, GRSF1, LYPLAL1, TIMM22, GOLPH3, MMS19, GOT2, TMX1, NR4A2, RHOD, SUGP1, INF2, TMEM126A, PLA2G15, WDR33, FYTTD1, FBLL1, IFT74, TMLHE, RMDN1, CAPN1, RAB30,
BRD2, ATP6V1F, ZFR, ATPAF1, ECH1, NEK5, INTS7, TRIM27, USF2, AK3, SNF8, WIPF2, SUN5, CLIP1, RAB5C, DNAJC21, TBC1D4, UROS, RAB1B, DCP1A, ATP2A2

Lower abundance (99):
- RANBP6 (RAN binding protein 6)
- MVD (mevalonate diphosphate decarboxylase)
- FABP5 (fatty acid binding protein 5)
- XPOT (exportin for tRNA)
- PWWP2A (PWWP domain containing 2A)
- COQ6 (coenzyme Q6, monooxygenase)
- PKN1 (protein kinase N1)
- MED1 (mediator complex subunit 1)
- FHL1 (four and a half LIM domains 1)
- RPP25 (ribonuclease P/MRP subunit p25)
- H1-1 (H1.1 linker histone, cluster member)
- FGF2 (fibroblast growth factor 2)
- FAM193B (family with sequence similarity 193 member B)
- MAFA (MAF bZIP transcription factor A)
- PPID (peptidylprolyl isomerase D)
- AP3S1 (adaptor related protein complex 3 subunit sigma 1)
- POLR1B (RNA polymerase I subunit B)
- IGSF8 (immunoglobulin superfamily member 8)
- OXSM (3-oxoacyl-ACP synthase, mitochondrial)
- KPNA1 (karyopherin subunit alpha 1)
- DNAJC30 (DnaJ heat shock protein family (Hsp40) member C30)
- RFC3 (replication factor C subunit 3)
- NSD1 (nuclear receptor binding SET domain protein 1)
- CDK5R2 (cyclin dependent kinase 5 regulatory subunit 2)
- LYRM7 (LYR motif containing 7)
- SMC6 (structural maintenance of chromosomes 6)
- FAIM (Fas apoptotic inhibitory molecule)
- CRACR2B (calcium release activated channel regulator 2B)
- C5orf15 (chromosome 5 open reading frame 15)
- LOC100422168
- PSMG4 (proteasome assembly chaperone 4)
- UCP1 (uncoupling protein 1)
- NOL3 (nucleolar protein 3)
- GOLIM4 (golgi integral membrane protein 4)
- HSD3B1 (hydroxy-delta-5-steroid dehydrogenase, 3 beta- and steroid delta-isomerase 1)
- CNOT2 (CCR4-NOT transcription complex subunit 2)
- FILIP1 (filamin A interacting protein 1)
- BRCC3 (BRCA1/BRCA2-containing complex subunit 3)
- BAX (BCL2 associated X, apoptosis regulator)
- BCAP29 (B cell receptor associated protein 29)
- COMMD9 (COMM domain containing 9)
- AKR1E2 (aldo-keto reductase family 1 member E2)
- MCRIP2 (MAPK regulated corepressor interacting protein 2)
- EXOSC8 (exosome component 8)
- PPP1R8 (protein phosphatase 1 regulatory subunit 8)
- COL5A2 (collagen type V alpha 2 chain)
- MAGED2 (MAGE family member D2)
- ARHGEF1 (Rho guanine nucleotide exchange factor 1)
- SCAND3 (SCAN domain containing 3)
- AKT1S1 (AKT1 substrate 1)
- TOE1 (target of EGR1, exonuclease)
- NSL1 (NSL1 component of MIS12 kinetochore complex)
- CLIP2 (CAP-Gly domain containing linker protein 2)
- GBE1 (1,4-alpha-glucan branching enzyme 1)
- POLR1A (RNA polymerase I subunit A)
- ZNF384 (zinc finger protein 384)
- PPP1CC (protein phosphatase 1 catalytic subunit gamma)
- NUF2 (NUF2 component of NDC80 kinetochore complex)
- OGFOD1 (2-oxoglutarate and iron dependent oxygenase domain containing 1)
- NELFA (negative elongation factor complex member A)
- RPE (ribulose-5-phosphate-3-epimerase)
- LMNB1 (lamin B1)
- ACTG1P22 (actin gamma 1 pseudogene 22)
- SYAP1 (synapse associated protein 1)
- FANCD2 (FA complementation group D2)
- CPNE2 (copine 2)
- THUMPD1 (THUMP domain 1 NAT10 acetyltransferase adaptor)
- GINS1 (GINS complex subunit 1)
- PPAT (phosphoribosyl pyrophosphate amidotransferase)
- STXBP1 (syntaxin binding protein 1)
- SMARCC2 (SWI/SNF related BAF chromatin remodeling complex subunit C2)
- STRBP (spermatid perinuclear RNA binding protein)
- MCEE (methylmalonyl-CoA epimerase)
- UIMC1 (ubiquitin interaction motif containing 1)
- COMMD2 (COMM domain containing 2)
- TRMT61B (tRNA methyltransferase 61B)
- KLC1 (kinesin light chain 1)
- PARP4 (poly(ADP-ribose) polymerase family member 4)
- AMPD2 (adenosine monophosphate deaminase 2)
- ATP2A3 (ATPase sarcoplasmic/endoplasmic reticulum Ca2+ transporting 3)
- BIN1 (bridging integrator 1)
- CEP104 (centrosomal protein 104)
- NBAS (NBAS subunit of NRZ tethering complex)
- LSS (lanosterol synthase)
- FNBP4 (formin binding protein 4)
- PPP2R5D (protein phosphatase 2 regulatory subunit B'delta)
- CDC20 (cell division cycle 20)
- LRWD1 (leucine rich repeats and WD repeat domain containing 1)
- LOC100653005
- POP7 (POP7 ribonuclease P/MRP subunit)
- TYMS (thymidylate synthetase)
- NIF3L1 (NGG1 interacting factor 3 like 1)
- C19orf53 (chromosome 19 open reading frame 53)
- RPUSD2 (RNA pseudouridine synthase domain containing 2)
- KIF14 (kinesin family member 14)
- DCTN4 (dynactin subunit 4)
- ASF1A (anti-silencing function 1A histone chaperone)
- BET1L (Bet1 golgi vesicular membrane trafficking protein like)
- YBX2 (Y-box binding protein 2)
